Astrovirus MLB1 HK05 ORF1b (gene: ORF1b)
Homo sapiens, Enrichr library Virus-Host PPI P-HIPSTer 2020

Set type: human proteins that interact, or are predicted to interact, with a virus or viral protein
Resource: http://phipster.org/

Genes (9):
CSNK2A1 ELAVL1 GRB2 GSK3B TP53 TRIB3 YWHAB YWHAG YWHAZ
